Organism: Drosophila melanogaster
Source: FlyBase gene groups

Members (6):
- CG10561 (uncharacterized protein)
- CG5653 (uncharacterized protein)
- CG6034 (uncharacterized protein)
- CG7460 (uncharacterized protein)
- CG7737 (uncharacterized protein)
- CG8032 (uncharacterized protein)

Gene group: Ch-nh oxidoreductases, oxygen as acceptor (OXRCHNHO)
Identifier: FBgg0001691
Parent terms: subgroup of Ch-nh group oxidoreductases (OXRCHNH)
